# kinase activity

Organism: Escherichia coli K-12
Source: Gene Ontology annotations
Aspect: molecular function
Evidence codes: IBA biological aspect of ancestor; IDA direct assay; IEA electronic annotation; IMP mutant phenotype

Catalysis of the transfer of a phosphate group, usually from ATP, to a substrate molecule.

Genes annotated directly (11):
- lpxK (tetraacyldisaccharide 4'-kinase): enables, IDA PMID:9268317
- manX (mannose-specific PTS enzyme IIAB component): enables, IDA PMID:2999119
- srlB (sorbitol-specific PTS enzyme IIA component): enables, IMP PMID:3036766; IBA
- yqeA (putative amino acid kinase YqeA): enables, IBA
- yniA (putative kinase YniA): enables, IBA
- phoQ (sensor histidine kinase PhoQ): enables, IDA PMID:16041131
- yahI (carbamate kinase-like protein YahI): enables, IBA
- anmK (anhydro-N-acetylmuramic acid kinase): enables, IDA PMID:15901686; IBA
- waaY (lipopolysaccharide core heptose (II) kinase): enables, IMP PMID:9756860
- crr (Enzyme IIA(Glc)): enables, IDA PMID:11060015; IDA PMID:12716891; IMP PMID:2657735; IDA PMID:6383826; 1 more
- waaP (lipopolysaccharide core heptose (I) kinase): enables, IDA PMID:11069912; IEA

Genes annotated directly: enables, IEA (26):
galK, araB, fruK, ydjH, yihV, pfkB, fucK, yegS, prkB, proB, tdcD, rbsK, idnK, hldE, udk, gntK, ackA, gsk, coaA, ppsA, kdgK, glpK, dgkA, rhaB, psuK,
yeiI

Genes annotated directly: enables, IEA; IBA (6):
- frlD (fructoselysine 6-kinase)
- lsrK (autoinducer-2 kinase)
- lyxK (L-xylulose kinase)
- xylB (xylulokinase)
- yegV (putative sugar kinase YegV)
- ygcE (putative sugar kinase YgcE)

Further genes annotated to more specific terms (93):
selD dgoK eutQ thrA thiK uhpB aroL uspG glk narQ rcsD garK mak CheA(L) creC ispE tmk rstB ubiB ribF pyrS AllK nadR tsaE cmk
galT hipH fepE thiD baeS adk dcuS pdxK narX pdxY glnL basS dpiB qseC dhaK dhaM arcB cysC cpxA wzzE purT ppsR thrB coaE ppk
nadK nanK lysC zraS wzzB yghR srkA pgk thiL phnN cusS evgS aceK btsS argB aroK yghT glrK nagK phoR torS hprS wzc hipA envZ
yeaG pyrH eutP etk metL tdk alsK glxK barA cobU thiM ndk pfkA kdpD atoS dhaL rcsC gmk

Identifier: GO:0016301
Synonyms: phosphokinase activity
Parent terms: is a transferase activity, transferring phosphorus-containing groups
Child terms with annotated genes: lipid kinase activity (2); NAD+ kinase activity (1); acetylglutamate kinase activity (1); adenylylsulfate kinase activity (1); dephospho-CoA kinase activity (1); glycerol kinase activity (1); glycerone kinase activity (2); hydroxyethylthiazole kinase activity (1); pantothenate kinase activity (1); phosphoglycerate kinase activity (1); protein kinase activity (44); selenide, water dikinase activity (1); shikimate kinase activity (2); pyridoxal kinase activity (2); riboflavin kinase activity (1); acetate kinase activity (5); carbamate kinase activity (3); glycerate kinase activity (2); hydroxymethylpyrimidine kinase activity (2); inosine kinase activity (1); phosphomethylpyrimidine kinase activity (1); phosphoribulokinase activity (1); polyphosphate kinase activity (1); propionate kinase activity (1); pyruvate, water dikinase activity (1); tagatose-6-phosphate kinase activity (1); lipid-A 4'-kinase activity (1); thiamine-phosphate kinase activity (1); thiamine kinase activity (1); carbohydrate kinase activity (22); amino acid kinase activity (5); nucleobase-containing compound kinase activity (12); adenosylcobinamide kinase activity (1); glycerate 2-kinase activity (2); gluconokinase activity (2); phosphoenolpyruvate-glycerone phosphotransferase activity (3); pantetheine kinase activity (1); pseudouridine kinase activity (2); ribosylnicotinamide kinase activity (1); 4-(cytidine 5'-diphospho)-2-C-methyl-D-erythritol kinase activity (1); autoinducer-2 kinase activity (1)
